# regulation of extent of cell growth

Organism: Arabidopsis thaliana
Source: Gene Ontology annotations
Aspect: biological process
Evidence codes: IMP mutant phenotype

Any process that modulates the extent of cell growth.

Genes annotated directly (1):
- MAPKKK7 (mitogen-activated protein kinase kinase kinase 7): involved in, IMP PMID:23087695

Identifier: GO:0061387
Parent terms: is a regulation of cell growth; part of regulation of cell size
